protein/peptide modification: decreased (caspofungin)
Saccharomyces cerevisiae S288C, Saccharomyces Genome Database phenotype annotations

Parent terms: is a protein/peptide modification: decreased

Genes whose perturbation gives this phenotype (1):
- SLG1 (Slg1p): null, classical genetics, phosphoryation of T190 and/or Y192 is reduced compared to wildtype PMID:14665455
